Gene set: GOBP_ENDOCYTIC_RECYCLING
Species: Homo sapiens
Database: MSigDB 2026.2.Hs, GO biological process
Description: endocytic recycling
Exact source: GO:0032456

Members (113):
- ACAP2 (ArfGAP with coiled-coil, ankyrin repeat and PH domains 2)
- ACTN2 (actinin alpha 2)
- AKAP5 (A-kinase anchoring protein 5)
- ALDH7A1 (aldehyde dehydrogenase 7 family member A1)
- ANKRD27 (ankyrin repeat domain 27)
- ANKRD50 (ankyrin repeat domain 50)
- ARF6 (ARF GTPase 6)
- ARHGAP1 (Rho GTPase activating protein 1)
- ARHGAP44 (Rho GTPase activating protein 44)
- ARHGAP8 (Rho GTPase activating protein 8)
- ARL4C (ARF like GTPase 4C)
- ATP6AP1 (ATPase H+ transporting accessory protein 1)
- ATP9A (ATPase phospholipid transporting 9A)
- BLTP1 (bridge-like lipid transfer protein family member 1)
- CCDC22 (CCC complex scaffolding subunit CCDC22)
- CCDC93 (CCC complex scaffolding subunit CCDC93)
- CMTM6 (CKLF like MARVEL transmembrane domain containing 6)
- COMMD1 (copper metabolism domain containing 1)
- COMMD10 (COMM domain containing 10)
- COMMD2 (COMM domain containing 2)
- COMMD3 (COMM domain containing 3)
- COMMD4 (COMM domain containing 4)
- COMMD5 (COMM domain containing 5)
- COMMD6 (COMM domain containing 6)
- COMMD7 (COMM domain containing 7)
- COMMD8 (COMM domain containing 8)
- COMMD9 (COMM domain containing 9)
- DENND10 (DENN domain containing 10)
- DENND1A (DENN domain containing 1A)
- DENND1B (DENN domain containing 1B)
- DENND1C (DENN domain containing 1C)
- DNAJC13 (DnaJ heat shock protein family (Hsp40) member C13)
- DYNC1LI1 (dynein cytoplasmic 1 light intermediate chain 1)
- EHBP1 (EH domain binding protein 1)
- EHBP1L1 (EH domain binding protein 1 like 1)
- EHD1 (EH domain containing 1)
- EHD2 (EH domain containing 2)
- EHD3 (EH domain containing 3)
- EHD4 (EH domain containing 4)
- EIPR1 (EARP complex and GARP complex interacting protein 1)
- ENTR1 (endosome associated trafficking regulator 1)
- EPS15 (epidermal growth factor receptor pathway substrate 15)
- GGA3 (golgi associated, gamma adaptin ear containing, ARF binding protein 3)
- GRIP1 (glutamate receptor interacting protein 1)
- GRIP2 (glutamate receptor interacting protein 2)
- GRIPAP1 (GRIP1 associated protein 1)
- HGS (hepatocyte growth factor-regulated tyrosine kinase substrate)
- INPP5F (inositol polyphosphate-5-phosphatase F)
- LMTK2 (lemur tail kinase 2)
- LRRC7 (leucine rich repeat containing 7)
- MICALL1 (MICAL like 1)
- MICALL2 (MICAL like 2)
- MTMR4 (myotubularin related protein 4)
- MYO1D (myosin ID)
- NDRG4 (NDRG family member 4)
- NSG1 (neuronal vesicle trafficking associated 1)
- PLA2G3 (phospholipase A2 group III)
- PLA2G4E (phospholipase A2 group IVE)
- POPDC1 (popeye domain cAMP effector 1)
- PTPN23 (protein tyrosine phosphatase non-receptor type 23)
- RAB10 (RAB10, member RAS oncogene family)
- RAB11A (RAB11A, member RAS oncogene family)
- RAB11B (RAB11B, member RAS oncogene family)
- RAB11FIP3 (RAB11 family interacting protein 3)
- RAB11FIP4 (RAB11 family interacting protein 4)
- RAB12 (RAB12, member RAS oncogene family)
- RAB13 (RAB13, member RAS oncogene family)
- RAB14 (RAB14, member RAS oncogene family)
- RAB17 (RAB17, member RAS oncogene family)
- RAB35 (RAB35, member RAS oncogene family)
- RAB7A (RAB7A, member RAS oncogene family)
- RAB8A (RAB8A, member RAS oncogene family)
- RAB8B (RAB8B, member RAS oncogene family)
- SCRIB (scribble planar cell polarity protein)
- SEC16A (SEC16 homolog A, endoplasmic reticulum export factor)
- SEC23A (SEC23 homolog A, COPII component)
- SH3TC2 (SH3 domain and tetratricopeptide repeats 2)
- SNAP23 (synaptosome associated protein 23)
- SNF8 (SNF8 subunit of ESCRT-II)
- SNX12 (sorting nexin 12)
- SNX17 (sorting nexin 17)
- SNX27 (sorting nexin 27)
- SNX3 (sorting nexin 3)
- SNX30 (sorting nexin family member 30)
- SNX31 (sorting nexin 31)
- SNX4 (sorting nexin 4)
- SNX7 (sorting nexin 7)
- SORL1 (sortilin related receptor 1)
- STX12 (syntaxin 12)
- STX16 (syntaxin 16)
- STX6 (syntaxin 6)
- TRARG1 (trafficking regulator of GLUT4 (SLC2A4) 1 (gene/pseudogene))
- VAMP4 (vesicle associated membrane protein 4)
- VPS13B (vacuolar protein sorting 13 homolog B)
- VPS26A (VPS26 retromer complex component A)
- VPS26B (VPS26 retromer complex component B)
- VPS26C (VPS26 endosomal protein sorting factor C)
- VPS29 (VPS29 retromer complex component)
- VPS35 (VPS35 retromer complex component)
- VPS35L (VPS35 endosomal protein sorting factor like)
- VPS39 (VPS39 subunit of HOPS complex)
- VPS50 (VPS50 subunit of EARP/GARPII complex)
- VPS51 (VPS51 subunit of GARP complex)
- VPS52 (VPS52 subunit of GARP complex)
- VPS53 (VPS53 subunit of GARP complex)
- VPS54 (VPS54 subunit of GARP complex)
- VTI1A (vesicle transport through interaction with t-SNAREs 1A)
- WASH3P (WASP family homolog 3, pseudogene)
- WASH6P (WASP family homolog 6, pseudogene)
- WASHC1 (WASH complex subunit 1)
- WASHC2C (WASH complex subunit 2C)
- WIPF3 (WAS/WASL interacting protein family member 3)
- ZDHHC2 (zDHHC palmitoyltransferase 2)
